Organism: Homo sapiens
Source: miEAA, NPInter precursor

microRNAs (2):
hsa-mir-30c-1, hsa-mir-222

microRNA set: HERC4
